# KEGG_MEDICUS_REFERENCE_FIND_ME_SIGNAL_S1P

Organism: Homo sapiens
Source: MSigDB 2026.2.Hs, KEGG MEDICUS pathways

Pathway Definition from KEGG: Caspase -> SPHK -> S1P -- S1PR1 -> NFAT => HIF1 => EPO. Find-me signal (S1P). Pathway ID: N01750. Pathway type: Reference. Pathway class: nt06535 Efferocytosis.

Members (13):
- NFATC4 (nuclear factor of activated T cells 4)
- EPO (erythropoietin)
- ARNT (aryl hydrocarbon receptor nuclear translocator)
- S1PR1 (sphingosine-1-phosphate receptor 1)
- SPHK2 (sphingosine kinase 2)
- NFATC3 (nuclear factor of activated T cells 3)
- CASP3 (caspase 3)
- CASP7 (caspase 7)
- CASP1 (caspase 1)
- NFATC2 (nuclear factor of activated T cells 2)
- SPHK1 (sphingosine kinase 1)
- HIF1A (hypoxia inducible factor 1 subunit alpha)
- NFATC1 (nuclear factor of activated T cells 1)

Exact source: N01750
